# Mybl1 (Myb proto-oncogene like 1)

Organism: Mus musculus
Source: TFLink, small-scale evidence

Targets (2):
- Rfx2 (regulatory factor X, 2 (influences HLA class II expression)): chromatin immunoprecipitation assay, inferred by curator [GTRD, TRRUST]; PMID 29087512, 20003220, 27924024
- Ccna1 (cyclin A1): chromatin immunoprecipitation assay, inferred by curator [GTRD, TRED]; PMID 27924024, 17202159
